Low-molecular-weight proteinuria
Homo sapiens, Human Phenotype Ontology gene annotations

Excretion in urine of proteins of a size smaller than albumin (molecular weight 69 kD).

Identifier: HP:0003126
Synonyms: Tubular proteinuria
Parent terms: is a Proteinuria

Genes with this phenotype in their diseases (7):
- CLCN5 (Cl-/H+ antiporter 5): X-linked recessive hypophosphatemic rickets (OMIM:300554); Dent disease type 1 (OMIM:300009, 10/28); X-linked nephrolithiasis type I (OMIM:310468); 1 more
- CTNS (cystinosin, lysosomal cystine transporter): nephropathic cystinosis (OMIM:219800, 1/1); Juvenile nephropathic cystinosis (ORPHA:411634, frequent); Infantile nephropathic cystinosis (ORPHA:411629, very frequent)
- EHHADH (enoyl-CoA hydratase and 3-hydroxyacyl CoA dehydrogenase): Fanconi renotubular syndrome 3 (OMIM:615605); Primary Fanconi renotubular syndrome (ORPHA:3337, very frequent)
- GATM (glycine amidinotransferase): Fanconi renotubular syndrome 1 (OMIM:134600, 28/28); Primary Fanconi renotubular syndrome (ORPHA:3337, very frequent)
- NDUFAF6 (NADH:ubiquinone oxidoreductase complex assembly factor 6): Primary Fanconi renotubular syndrome (ORPHA:3337, very frequent)
- OCRL (OCRL inositol polyphosphate-5-phosphatase): Dent disease type 2 (OMIM:300555, 5/5); oculocerebrorenal syndrome (OMIM:309000)
- SLC34A1 (solute carrier family 34 member 1): Primary Fanconi renotubular syndrome (ORPHA:3337, very frequent)
